Organism: Mus musculus
Source: miEAA, NPInter mature

microRNAs (11):
mmu-miR-351-5p, mmu-miR-496a-3p, mmu-miR-339-3p, mmu-miR-470-3p, mmu-miR-125b-2-3p, mmu-miR-3099-3p, mmu-miR-98-5p, mmu-miR-125a-3p, mmu-miR-6394, mmu-miR-6367, mmu-miR-670-3p

microRNA set: Tmprss13
